Organism: Homo sapiens
Source: CellMarker 2.0
Tissue: Lung
Condition: normal

Marker genes (15):
- AKT2 (AKT serine/threonine kinase 2): single-cell sequencing (PMID 27942595)
- COL1A1 (collagen type I alpha 1 chain): single-cell sequencing (PMID 27942595)
- IL10 (interleukin 10): single-cell sequencing (PMID 27942595)
- KRT14 (keratin 14): single-cell sequencing (PMID 27942595)
- KRT5 (keratin 5): single-cell sequencing (PMID 27942595)
- LTBP4 (latent transforming growth factor beta binding protein 4): single-cell sequencing (PMID 27942595)
- MUC5AC (mucin 5AC, oligomeric mucus/gel-forming): single-cell sequencing (PMID 27942595)
- MUC5B (mucin 5B, oligomeric mucus/gel-forming): single-cell sequencing (PMID 27942595)
- NGFR (nerve growth factor receptor): single-cell sequencing (PMID 27942595)
- PDPN (podoplanin): single-cell sequencing (PMID 27942595)
- PLA2G4C (phospholipase A2 group IVC): single-cell sequencing (PMID 27942595)
- SCGB1A1 (secretoglobin family 1A member 1): single-cell sequencing (PMID 27942595)
- SLC26A8 (solute carrier family 26 member 8): single-cell sequencing (PMID 27942595)
- SPDEF (SAM pointed domain containing ETS transcription factor): single-cell sequencing (PMID 27942595)
- TP63 (tumor protein p63): single-cell sequencing (PMID 27942595)

Cell type: Idiopathic pulmonary fibrosis cell, Lung
Cell Ontology: CL:0000066
Papers: Single-cell RNA sequencing identifies diverse roles of epithelial cells in idiopathic pulmonary fibrosis. JCI insight 2016 (PMID 27942595)
